Organism: Caenorhabditis elegans
Source: Alliance of Genome Resources disease annotations
Evidence codes: IEA electronic annotation

Associated genes (1):
- inpp-1 (Inositol polyphosphate-related phosphatase domain-containing protein): implicated via orthology, IEA based on INPP5E (Hsa)

Disease: Joubert syndrome 1
A Joubert syndrome that has material basis in homozygous mutation in the INPP5E gene on chromosome 9q34.
Identifier: DOID:0110980
Synonyms: agenesis of cerebellar vermis; cerebellar vermis agenesis; Cerebello-Oculo-Renal Syndrome; Cerebellooculorenal syndrome 1; Cerebelloparenchymal disorder 4; cerebelloparenchymal disorder IV
Parent terms: is a Joubert syndrome; is a cystic kidney disease; is a Eye Abnormalities
